Disease: Warts
Species: Homo sapiens
Database: DisGeNET, all sources
UMLS: C3665596
Class: Neoplastic Process

Score 0.1 to 0.3 (26):
ATP5F1D CD79A CD79B ECM1 IGHM IGLL1 IL7 KRT1 KRT9 KRT16 PIK3CA PIK3R1 STK4 TCF3 XPA CXCR4 IKBKG FCN3 CIB1 TMC6 BLNK LRRC8A DCLRE1C DOCK8 CARMIL2
TMC8

Score below 0.1, mostly text-mined (13):
- CDKN2A (cyclin dependent kinase inhibitor 2A)
- IFN1@ (interferon, type 1, cluster)
- IFNB1 (interferon beta 1)
- MYC (MYC proto-oncogene, bHLH transcription factor)
- PCNA (proliferating cell nuclear antigen)
- PKHD1 (PKHD1 ciliary IPT domain containing fibrocystin/polyductin)
- TLR3 (toll like receptor 3)
- TP53 (tumor protein p53)
- PRP4K (pre-mRNA processing factor kinase PRP4K)
- LATS1 (large tumor suppressor kinase 1)
- CD274 (CD274 molecule)
- TLR9 (toll like receptor 9)
- H3P10 (H3 histone pseudogene 10)
